GO term: ADP binding
Species: Saccharomyces cerevisiae S288C
Database: Gene Ontology annotations
Description: Binding to ADP, adenosine 5'-diphosphate.
Identifier: GO:0043531
Synonyms: adenosine 5'-diphosphate binding; adenosine diphosphate binding
Parent terms: is a adenyl ribonucleotide binding; is a anion binding
Aspect: molecular function
Evidence codes: EXP inferred from experiment; IBA biological aspect of ancestor; IDA direct assay; IMP mutant phenotype

Genes annotated directly (3):
- ATP1 (F1F0 ATP synthase subunit alpha): enables, IBA
- HSP104 (chaperone ATPase HSP104): enables, IMP PMID:11867765
- PGK1 (phosphoglycerate kinase): enables, IBA

Complexes and other annotated entities (3):
- Snf1 protein kinase complex variant SIP2: enables, EXP PMID:22019086
- DNA replication factor C complex, RFC1 variant: enables, IDA PMID:41231947
- Snf1 protein kinase complex variant GAL83: enables, EXP PMID:23184934
